regulation of ventricular cardiac muscle cell membrane repolarization
Homo sapiens, miEAA, miRPathDB GO Biological process mature

microRNAs (1):
hsa-miR-708-5p
